# integrin complex

Organism: Xenopus laevis
Source: Gene Ontology annotations
Aspect: cellular component
Evidence codes: IEA electronic annotation

A protein complex that is composed of one alpha subunit and one beta subunit, both of which are members of the integrin superfamily of cell adhesion receptors; the complex spans the plasma membrane and binds to extracellular matrix ligands, cell-surface ligands, and soluble ligands.

Genes annotated directly: part of, IEA (16):
itga11.S itga2.L itga2b.2.L itga2b.S itga3.L itga4.L itga4.S itga5.L itga5.S itga6.L itga6.S itga7.L itga8.L itga8.S itga9.L itgav.L

Identifier: GO:0008305
Parent terms: is a protein complex involved in cell adhesion; is a plasma membrane signaling receptor complex
